negative regulation of apolipoprotein A-I-mediated signaling pathway (GO:1905095)
Homo sapiens, miEAA, GO Annotations mature

microRNAs (1):
hsa-miR-19b-3p
